# LLGL1

Organism: Homo sapiens
Source: Harmonizome dataset Pathway Commons Protein-Protein Interactions
Set type: interacting protein
Association: protein-protein associations from low-throughput or high-throughput protein-protein interaction data
Measurement: association by data aggregation

lethal giant larvae homolog 1 (Drosophila). This gene encodes a protein that is similar to a tumor suppressor in Drosophila. The protein is part of a cytoskeletal network and is associated with nonmuscle myosin II heavy chain and a kinase that specifically phosphorylates this protein at serine residues. The gene is located within the Smith-Magenis syndrome region on chromosome 17. [provided by RefSeq, Jul 2008] (NCBI Entrez Gene Database, 3996)

Genes (535):
PSMC4 NDUFA5 GTF3C1 XRCC6 H2BC13 RPS14 PNMA1 PARS2 HSP90AB1 RPS13 YWHAE RPL36 STX4 MAP1B GLG1 PPP2CA POLR1A EEF1G HNRNPL HLA-H PRKCZ TIA1 SERBP1 NUCLEOLIN ENPP1
HNRNPA1 RFC5 MTREX PDRG1 PCBP1 HSP90B1 PDIA6 SEC23A EPDR1 NOP2 XRN2 RPS7 SEC24B TUBB1 NKRF C8orf33 MATR3 ZNF510 KRT1 RAD54L2 CPSF1 PNMA2 KRT5 EEF2 EWSR1
HNRNPAB RASSF8 SSB PRKCI YBX1 DHX30 IRGQ POFUT2 SAV1 HADHA HNRNPA3 PARD6G HPRT1 RPLP2 RPS10 CNN3 SNRPE ATG3 GABARAP NEDD4 H1-10 WDR62 RTCB MICU2 NEFM
SRRM2 HAT1 ENO2 GPC6 RPS17 CHEK1 CLPB SNRPD1 RPL7L1 RPL22 TUFM CLINT1 CTNND1 EEF1B2 EXOSC9 MDH2 WDR11 SF3B1 MPP2 FNIP1 RPS6 DAZAP1 PRPF19 NIPSNAP1 ANXA1
TUBB4B FTSJ3 DDX5 SAP18 RPS15A ERC1 RPL14 TUBB2A RPL7A ELAVL1 RPS25 KRT9 WDFY3 SNRPC CD46 EXOSC2 KRT75 TUBA4A ILF3 PRKAG1 RPL23 DSP FUNDC1 TUBB BRIX1
TMLHE DDX27 ATG4B UNC80 TTBK2 PABPC1 NAP1L1 SSBP1 PABPC4 RPL10 CRNN NUDT1 RPL3 PPA1 NUDT16L1 MSH6 EEF1A2 CALU H1-0 GRSF1 FASN SSR4 GFAP CHD4 YAE1
YTHDC2 U2AF1 CAD RBFA DHX57 HNRNPH2 PRDX4 SNRNP200 GAPDH DDX17 CUL3 DDX21 TJP1 ENO1 CBR3 TEFM HNRNPU RANBP6 MTHFD1 AP2A1 PRKDC SYNCRIP HNRNPK HSPA6 HSP90AA1
KRT2 BCAS2 RPLP0 PLEC ATP1A2 SQSTM1 PPP1CC HNRNPH3 HSPA4 EPPK1 G3BP1 PRKAR1A WDR77 CKB GTF2I CDC45 TRMT61B RCN2 PARD6B ATG7 IARS1 YWHAH ALDH3A2 TERF2 CLTC
GLA FYCO1 C18orf32 SPTAN1 ATG4A CBS MYBBP1A RPS9 RPL37A H4C6 EIF6 PTBP1 VIM RBM28 HSD17B10 PPP2R2B IGF2BP1 GPC4 SNRPD3 RPS23 EIF4B TNRC6B MRPS9 SMARCB1 ABHD10
RAD18 RPL26L1 SNRPG NPM1 EMILIN3 HACD3 SEC23B RPS18 SDHB HNRNPF ANK2 KHSRP RAB3GAP2 DHX15 TIMM50 MICU1 NXF1 ALB RRP1 TPI1 HYOU1 RPL12 RPL10L ZC3H4 GAR1
STK4 XRCC5 RBM39 RO60 ASPH IPO5 AIFM1 SLK TXN CPSF6 NEK9 KYAT3 RANBP9 TOP1 DMBT1 MCM3 MAP1LC3A IGF2BP3 CDC5L RPL18A HSPH1 TCP1 TEX10 HNRNPDL PIK3CG
RRS1 EXOSC1 INA KBTBD7 RPL10A SF3B3 NUP155 PARD3 DHX9 SFPQ NIP7 PWP1 MARK2 CLTCL1 HSPA1B TBC1D2B DNAAF10 FAU HNRNPM HP1BP3 PLOD1 RPS20 RPF2 DCAF7 CDC42
BLOC1S5 RPS2 PSMB1 DNAJB1 CSTB RPL18 TRAP1 LAGE3 DNAJA2 DDX1 CACNA1A BRSK2 GTF3C3 HSPA5 SRSF10 KRT14 MIF PI4KB LSM2 NSMAF FOXK1 COA6 RPS5 U2AF2 MAP1S
TFG KRT24 CTSA UBC HLA-B NSUN4 KRT13 DGAT2L7P SLC25A5 H2AZ2 RPL24 HNRNPR NCOA7 GMPPA RPL11 YBX3 RPL15 NUDC ACTBL2 PSME3 SAFB2 LGALS3BP EFTUD2 PARD6A RPL4
TJP2 HNRNPH1 NUP88 WBP2 RPL8 PRKAA1 MAP1A SNRPD2 LLGL2 EXOSC4 KEAP1 RABGAP1 BAG4 BCKDHA SARS2 HNRNPD TBC1D15 RASSF5 CDC37 UBA52 FUS HSPA8 RPL6 MYO10 HSD17B4
POLRMT ACACA GDI1 TIAL1 H2BC21 GNL3 C1QBP FLCN SLC25A3 CCT2 BAG5 RCBTB1 TCEAL2 NUDT21 GRWD1 OSBPL8 MOV10 HNRNPA0 PCBD1 RSL1D1 DNAJC10 EIF5A ARG1 DIP2B TWNK
RBMXL2 RPL27 H2AC4 ATP5F1A TAF1 GYS1 SRSF7 MRPL38 LYAR AMPD1 ILF2 DUT TRA2A CALR RPS24 RPL19 YWHAQ RPL21 DAP3 HSP90AA2P HNRNPA2B1 IQGAP1 KRT10 DNAAF4 PDHB
TSR2 SNRNP70 EEF1A1 RPS8 RPL30 SUGT1 MTM1 STBD1 RPS4X PPIA PIH1D1 ACTB UBE2R2 ATP5F1B RPAP3 HSPA9 PRH2 PRDX2 LGMN H1-2 CTPS1 TMEM160 TUBA1C PLRG1 SRSF3
CCDC88A KCNH2 IGF2BP2 RBM26 STUB1 PRPF6 PPP2R1A YWHAZ RBM14 NDUFS2 RNMT RPLP1 DKC1 HSPA7 RAB3GAP1 RAPGEF2 DDX3X YME1L1 HSDL2 RPL28 GBF1 DNAJA1 TIMM13 GSTP1 NIPSNAP2
KBTBD6 KRT73 PDXK SLC25A6 RPS16 RPS3 NRF1 COX11 LARP1 KRT71 SEC24A PRDX3 DDB1 EIF4A1 SRSF1 KRT16 GABARAPL2 TMX1 HNRNPC TAF15 YTHDF2 STK3 RPL31 UBA5 ATG2A
SDHA EXOSC10 NBR1 RPL5 RBBP4 THOC6 SRSF5 ZC3HAV1L RPL23A KRT4 MYH10 HSPD1 NUP210 PUF60 ACD SEC24C COXFA4 AHCY SNRPB HSPA1L U2SURP GABARAPL1 FBL RPL13 PFN1
TSR1 OBSL1 CEP78 PRDX1 KRT6C DDX24 HSPE1 SNRPA HADHB MRPL45

Link: http://www.ncbi.nlm.nih.gov/gene/3996
